Organism: Homo sapiens
Source: DisGeNET, all sources
Class: Disease or Syndrome

Score 0.3 or more (6):
- GJB6 (gap junction protein beta 6)
- RHOA (ras homolog family member A)
- ITGB4 (integrin subunit beta 4)
- ODC1 (ornithine decarboxylase 1)
- BMS1 (BMS1 ribosome biogenesis factor)
- DHX40 (DEAH-box helicase 40)

Score 0.1 to 0.3 (27):
EDA, IKBKG, TP63, WNT10A, EDAR, HOXC13, PKP1, NECTIN1, NECTIN4, KRT14, SMARCAD1, ORAI1, EDARADD, CDH3, EVC, RPE65, UVRAG, CKAP4, NLRP1, MBTPS2, IFT122, WDR35, WDR19, CLPB, IFT43,
TWIST2, EVC2

Score below 0.1, mostly text-mined (38):
- DLX3 (distal-less homeobox 3)
- GJB2 (gap junction protein beta 2)
- NFKBIA (NFKB inhibitor alpha)
- TRAF6 (TNF receptor associated factor 6)
- AXIN2 (axin 2)
- CHUK (component of inhibitor of nuclear factor kappa B kinase complex)
- KRT85 (keratin 85)
- NFKB2 (nuclear factor kappa B subunit 2)
- STIM1 (stromal interaction molecule 1)
- MAP3K7 (mitogen-activated protein kinase kinase kinase 7)
- TAB2 (TGF-beta activated kinase 1 (MAP3K7) binding protein 2)
- CALM1 (calmodulin 1)
- CALM2 (calmodulin 2)
- CALM3 (calmodulin 3)
- KRIT1 (KRIT1 ankyrin repeat containing)
- CD38 (CD38 molecule)
- CTNNB1 (catenin beta 1)
- CYBB (cytochrome b-245 beta chain)
- DNMT3B (DNA methyltransferase 3 beta)
- DSP (desmoplakin)
- IFNG (interferon gamma)
- JAG2 (jagged canonical Notch ligand 2)
- NFKB1 (nuclear factor kappa B subunit 1)
- PAX9 (paired box 9)
- RAC1 (Rac family small GTPase 1)
- SNAI1 (snail family transcriptional repressor 1)
- TRAF3 (TNF receptor associated factor 3)
- KLF4 (KLF transcription factor 4)
- FNDC3A (fibronectin type III domain containing 3A)
- EDA2R (ectodysplasin A2 receptor)
- PERP (p53 apoptosis effector related to PMP22)
- CAMKMT (calmodulin-lysine N-methyltransferase)
- ITCH (itchy E3 ubiquitin protein ligase)
- KREMEN1 (kringle containing transmembrane protein 1)
- KRT74 (keratin 74)
- KDF1 (keratinocyte differentiation factor 1)
- FOXI2 (forkhead box I2)
- NCF1 (neutrophil cytosolic factor 1)

Disease: Ectodermal Dysplasia
UMLS: C0013575
